Organism: Mus musculus
Source: Alliance of Genome Resources curated wild-type expression
Aspect: anatomical structure

Genes expressed here (183):
- Stmn2: (TS15, RNA in situ) PMID:11934853; (TS16, RNA in situ) PMID:17880938
- Snip1: (TS15, RNA in situ) PMID:20059953; (TS15, RNA in situ) PMID:24146773
- Pax6: (TS15, RNA in situ) PMID:7789273; (TS15, RNA in situ) PMID:9006082; 3 more
- Plag1: (TS15, RNA in situ) PMID:16193498
- Pknox2 (Pbx/knotted 1 homeobox 2): (TS17, RNA in situ) PMID:24146773; (TS15, RNA in situ) PMID:24146773; 1 more
- Pax3 (paired box 3): (TS16, RNA in situ) PMID:41253813
- Hes5: (TS15, RNA in situ) PMID:20059953; (TS15, RNA in situ) PMID:11934853; 3 more
- Ssc5d: (TS15, RNA in situ) PMID:21217009
- Bmpr2 (bone morphogenetic protein receptor type 2): (TS15, immunohistochemistry) PMID:12117821
- Msx1: (TS15, RNA in situ) PMID:1682128
- Sall4: (TS17, RNA in situ) PMID:24146773; (TS15, RNA in situ) PMID:24146773; 1 more
- Ptprm: (TS15, knock-in reporter) PMID:12895029
- Ppp2r1a: (TS15, RNA in situ) PMID:20059953
- Pla2g6: (TS15, RNA in situ) PMID:20059953
- Id3: (TS15, RNA in situ) PMID:7655079; (TS17, RNA in situ) PMID:8989524
- Plagl2: (TS15, RNA in situ) PMID:16193498
- Lmo4: (TS15, RNA in situ) PMID:24146773; (TS15, RNA in situ) PMID:20059953
- Septin9: (TS15, RNA in situ) PMID:12039034
- Neurod1: (TS17, RNA in situ) PMID:19389353
- Smarca4: (TS15, RNA in situ) PMID:20059953; (TS15, RNA in situ) PMID:24146773; 1 more
- Sp6: (TS17, RNA in situ) PMID:24146773
- Pou2f1: (TS14, immunohistochemistry) PMID:17140559
- Nfia: (TS17, RNA in situ) PMID:24146773
- Adamts1: (TS14, RNA in situ) PMID:12049787
- Id1: (TS17, RNA in situ) PMID:8989524
- Fzd5: (TS15, RNA in situ) PMID:18489003
- Polr2e: (TS17, RNA in situ) PMID:24146773
- Spry2: (TS15, RNA in situ) PMID:17693063
- Smad1: (TS15, immunohistochemistry) PMID:12117821
- Olig1: (TS17, RNA in situ) PMID:10719888
- Polr2c: (TS15, RNA in situ) PMID:20059953
- Dll1: (TS15, RNA in situ) PMID:11934853
- Tle4: (TS14, RNA in situ) PMID:8892234
- Nr1h4: (TS15, RNA in situ) PMID:24146773
- Sall1: (TS15, RNA in situ) PMID:11404093
- Rara: (TS17, RNA in situ) PMID:12941622
- Hmga1: (TS17, RNA in situ) PMID:8957086
- Fgf17: (TS17, RNA in situ) PMID:23643382
- Dlg1: (TS15, knock-in reporter) PMID:11238884
- Fli1: (TS17, RNA in situ) PMID:24146773
- Alx3: (TS15, RNA in situ) PMID:20059953
- Wt1 (WT1 transcription factor): (TS15, immunohistochemistry) PMID:15716344
- Tbx2: (TS15, RNA in situ) PMID:24146773; (TS15, RNA in situ) PMID:20059953
- Spry4 (sprouty RTK signaling antagonist 4): (TS15, RNA in situ) PMID:10330503
- Nedd8: (TS15, RNA in situ) PMID:20059953
- Prrx1: (TS15, RNA in situ) PMID:20059953; (TS15, RNA in situ) PMID:24146773; 1 more
- Ntf3: (TS17, knock-in reporter) PMID:8922422
- Carm1: (TS17, RNA in situ) PMID:24146773; (TS15, RNA in situ) PMID:20059953; 1 more
- Six6: (TS15, RNA in situ) PMID:20059953; (TS15, RNA in situ) PMID:10473118
- Srsf10: (TS17, RNA in situ) PMID:24146773
- Meis2: (TS17, RNA in situ) PMID:24146773
- Rdh10 (retinol dehydrogenase 10 (all-trans)): (TS17, RNA in situ) PMID:17849458
- Olig2: (TS17, RNA in situ) PMID:10719888
- Sfrp1: (TS17, RNA in situ) PMID:9739103; (TS15, RNA in situ) PMID:9739103
- Zfp385a: (TS17, RNA in situ) PMID:24146773; (TS15, RNA in situ) PMID:24146773; 1 more
- Aldh1a3 (aldehyde dehydrogenase family 1, subfamily A3): (TS17, RNA in situ) PMID:11013254; (TS15, RNA in situ) PMID:16973151; 4 more
- Nes: (TS17, immunohistochemistry) PMID:11071759
- Id2: (TS17, RNA in situ) PMID:8989524
- Dusp6: (TS14, RNA in situ) PMID:11960712
- Mecom (MDS1 and EVI1 complex locus): (TS15, RNA in situ) PMID:9256345
- Etv5: (TS15, knock-in reporter) PMID:30923534; (TS15, RNA in situ) PMID:24146773; 2 more
- Gadd45a: (TS15, RNA in situ) PMID:21843656
- Cnot9: (TS15, RNA in situ) PMID:20059953; (TS15, RNA in situ) PMID:24146773; 1 more
- Mllt1: (TS15, RNA in situ) PMID:20059953
- Kirrel1: (TS17, RNA in situ) PMID:22205279; (TS15, RNA in situ) PMID:22205279
- Dnm3os (dynamin 3, opposite strand): (TS15, RNA in situ) PMID:15885504
- Ctnnb1: (TS16, immunohistochemistry) PMID:25038041
- Pdgfc: (TS15, RNA in situ) PMID:10960785
- Ruvbl2: (TS15, RNA in situ) PMID:20059953; (TS15, RNA in situ) PMID:24146773; 1 more
- Scx: (TS17, RNA in situ) PMID:24146773; (TS15, RNA in situ) PMID:24146773; 1 more
- Olfm1: (TS15, RNA in situ) PMID:14613977
- Pdlim4: (TS17, RNA in situ) PMID:24146773; (TS15, RNA in situ) PMID:20059953; 1 more
- Epcam: (TS15, RNA in situ) PMID:24780627; (TS15, immunohistochemistry) PMID:23209569
- Nr2f2: (TS17, RNA in situ) PMID:24702954
- Pax9: (TS17, RNA in situ) PMID:24146773
- Pax7: (TS15, RNA in situ) PMID:20059953
- Zfp398: (TS15, RNA in situ) PMID:20059953
- Hltf: (TS15, RNA in situ) PMID:20059953
- Pimreg: (TS15, RNA in situ) PMID:19383357
- Il17rd: (TS17, immunohistochemistry) PMID:23643382
- Klf1: (TS15, RNA in situ) PMID:20059953
- Usp8: (TS17, immunohistochemistry) PMID:20633544
- Kctd11: (TS17, RNA in situ) PMID:12186855
- Peg3 (paternally expressed 3): (TS17, RNA in situ) PMID:24146773; (TS15, RNA in situ) PMID:20059953; 1 more
- Bmp4: (TS15, RNA in situ) PMID:41253813; (TS16, RNA in situ) PMID:12694205
- Pou3f1: (TS17, RNA in situ) PMID:24146773
- Runx1: (TS17, RNA in situ) PMID:7647375; (TS17, RNA in situ) PMID:24146773; 3 more
- Sp8: (TS17, RNA in situ) PMID:24146773; (TS15, RNA in situ) PMID:20059953; 1 more
- Rarb: (TS17, RNA in situ) PMID:12941622
- Snai1: (TS15, RNA in situ) PMID:20059953
- Hes6 (hairy and enhancer of split 6): (TS15, RNA in situ) PMID:11044617
- Prr15: (TS17, RNA in situ) PMID:12768423; (TS15, RNA in situ) PMID:12768423
- Trp63 (transformation related protein 63): (TS17, RNA in situ) PMID:24146773
- Sox9: (TS17, RNA in situ) PMID:24146773; (TS15, RNA in situ) PMID:20059953; 1 more
- Cobll1 (Cobl-like 1): (TS15, RNA in situ) PMID:14512015
- Fscn1: (TS15, RNA in situ) PMID:15465486
- Rxrg: (TS17, RNA in situ) PMID:12941622
- Ruvbl1: (TS17, RNA in situ) PMID:24146773
- Zfp36l1: (TS15, RNA in situ) PMID:20059953
- Nav2 (neuron navigator 2): (TS15, RNA in situ) PMID:15158073
- Rps10: (TS15, RNA in situ) PMID:20059953
- Fgf8 (fibroblast growth factor 8): (TS15, RNA in situ) PMID:7980556; (TS15, RNA in situ) PMID:7768185; 4 more
- Zfp219: (TS15, RNA in situ) PMID:20059953; (TS15, RNA in situ) PMID:24146773; 1 more
- Sub1: (TS15, RNA in situ) PMID:20059953
- Tubb3: (TS16, immunohistochemistry) PMID:17880938; (TS15, immunohistochemistry) PMID:23537777; 2 more
- Snrpb: (TS15, RNA in situ) PMID:20059953
- Sox2: (TS14, immunohistochemistry) PMID:17140559; (TS15, immunohistochemistry) PMID:17880938; 2 more
- Cobl: (TS15, knock-in reporter) PMID:7586755
- Ybx3: (TS15, RNA in situ) PMID:24146773; (TS15, RNA in situ) PMID:20059953; 1 more
- Six3: (TS15, RNA in situ) PMID:8575305; (TS17, RNA in situ) PMID:11105055; 1 more
- Smad9: (TS15, immunohistochemistry) PMID:12117821
- Dmrt3: (TS17, RNA in situ) PMID:14516663; (TS15, RNA in situ) PMID:14516663
- Krt18: (TS17, RNA in situ) PMID:15615879
- Helt: (TS17, RNA in situ) PMID:15071116
- Gja1: (TS15, RNA in situ) PMID:9285645
- Sulf2: (TS15, RNA in situ) PMID:18213582
- Gata2: (TS17, RNA in situ) PMID:24146773; (TS15, RNA in situ) PMID:24146773; 1 more
- Snw1: (TS15, RNA in situ) PMID:20059953
- Sulf1 (sulfatase 1): (TS15, RNA in situ) PMID:18213582
- Sp100: (TS15, RNA in situ) PMID:20059953
- Dmrta2: (TS17, RNA in situ) PMID:22923088
- Eya4: (TS16, RNA in situ) PMID:41253813; (TS15, RNA in situ) PMID:9887327; 2 more
- Emx2: (TS14, immunohistochemistry) PMID:9831645
- Nhlh2: (TS17, RNA in situ) PMID:24146773; (TS15, RNA in situ) PMID:20059953; 2 more
- Pitx1: (TS15, RNA in situ) PMID:24780627
- Eya2: (TS15, RNA in situ) PMID:9006082; (TS17, RNA in situ) PMID:9006082
- Fzd7 (frizzled class receptor 7): (TS15, RNA in situ) PMID:10559494
- Tcf7l1: (TS15, RNA in situ) PMID:20059953
- Otx1: (TS15, RNA in situ) PMID:20059953
- Tle5: (TS15, RNA in situ) PMID:24146773; (TS15, RNA in situ) PMID:20059953; 1 more
- Wls: (TS15, immunohistochemistry) PMID:26661618
- Msx2: (TS15, RNA in situ) PMID:1682128
- Smarce1: (TS17, RNA in situ) PMID:24146773; (TS15, RNA in situ) PMID:20059953; 1 more
- Tcf7 (transcription factor 7, T cell specific): (TS17, RNA in situ) PMID:24146773
- Six1: (TS15, knock-in reporter) PMID:12834866; (TS17, RNA in situ) PMID:41253813; 5 more
- Fgf16: (TS15, RT-PCR) PMID:18565327; (TS15, RNA in situ) PMID:18773497; 2 more
- Phf13: (TS15, RNA in situ) PMID:20059953
- Zfp24: (TS15, RNA in situ) PMID:18096443
- Dlk1: (TS14, RNA in situ) PMID:24860997
- Lhx2 (LIM homeobox protein 2): (TS17, RNA in situ) PMID:24146773; (TS16, immunohistochemistry) PMID:17880938
- Sp3: (TS15, RNA in situ) PMID:20059953
- Gli1: (TS17, RNA in situ) PMID:24146773; (TS15, RNA in situ) PMID:20059953; 1 more
- Otx2: (TS14, knock-in reporter) PMID:7588062
- Vax1: (TS16, RNA in situ) PMID:9636075; (TS17, RNA in situ) PMID:9636075
- Siah2: (TS15, RNA in situ) PMID:20059953
- Lmo2: (TS15, RNA in situ) PMID:20059953; (TS15, RNA in situ) PMID:24146773; 1 more
- Hes1: (TS17, RNA in situ) PMID:24146773; (TS17, RNA in situ) PMID:10804175; 1 more
- Fgf15: (TS15, RNA in situ) PMID:9310317; (TS14, RNA in situ) PMID:9310317
- Foxg1: (TS17, knock-in reporter) PMID:7605629; (TS15, knock-in reporter) PMID:7605629
- Dlx5 (distal-less homeobox 5): (TS17, RNA in situ) PMID:24146773; (TS15, RNA in situ) PMID:23829703
- Pdlim1: (TS15, RNA in situ) PMID:24146773; (TS15, RNA in situ) PMID:20059953; 1 more
- Satb1: (TS15, RNA in situ) PMID:20059953
- Phf5a: (TS15, RNA in situ) PMID:20059953; (TS15, RNA in situ) PMID:24146773; 1 more
- Strap: (TS17, RNA in situ) PMID:24146773
- Lfng: (TS15, RNA in situ) PMID:9187150
- Enpp2 (ectonucleotide pyrophosphatase/phosphodiesterase 2): (TS15, RNA in situ) PMID:20059953
- Pias1: (TS15, RNA in situ) PMID:20059953
- Rps6ka4 (ribosomal protein S6 kinase A4): (TS15, RNA in situ) PMID:20059953
- Nr2e1: (TS15, RNA in situ) PMID:20059953
- Sox8: (TS15, RNA in situ) PMID:20059953
- Smad5: (TS15, immunohistochemistry) PMID:12117821
- Myh10: (TS16, immunohistochemistry) PMID:25038041
- Tcf4: (TS15, RNA in situ) PMID:20059953
- Sod2 (superoxide dismutase 2, mitochondrial): (TS15, RNA in situ) PMID:21710439
- Sox3: (TS15, RNA in situ) PMID:8625802
- Tle3: (TS15, RNA in situ) PMID:8892234
- Ascl1: (TS17, immunohistochemistry) PMID:11071759; (TS15, RNA in situ) PMID:20059953; 1 more
- Plagl1: (TS15, RNA in situ) PMID:16193498
- Zfp326: (TS15, RNA in situ) PMID:20059953
- Nhlh1: (TS16, RNA in situ) PMID:14578122
- Mllt6: (TS17, knock-in reporter) PMID:21170927
- Uhrf1: (TS15, RNA in situ) PMID:20059953
- Hey1: (TS17, RNA in situ) PMID:10403790; (TS17, RNA in situ) PMID:24146773; 3 more
- Scap: (TS15, RNA in situ) PMID:20059953
- Notch1: (TS15, RNA in situ) PMID:8645602; (TS15, RNA in situ) PMID:1426644
- Foxc2 (forkhead box C2): (TS15, RNA in situ) PMID:9409679
- Prph: (TS17, immunohistochemistry) PMID:11071759
- Limk1: (TS15, RNA in situ) PMID:8541208
- Eya1: (TS17, RNA in situ) PMID:9006082; (TS15, RNA in situ) PMID:9006082
- Bmpr1b (bone morphogenetic protein receptor, type 1B): (TS15, RNA in situ) PMID:7750489
- Sox10 (SRY (sex determining region Y)-box 10): (TS17, knock-in reporter) PMID:11156606
- Nbl1: (TS15, RNA in situ) PMID:10208746
- Zbtb16: (TS15, RNA in situ) PMID:7623123

Structure: olfactory placode
Identifier: EMAPA:16543
Parent terms: is a cranial placode; part of nose
